# pilocarpine

Organism: Homo sapiens
Source: DSigDB
Evidence: PubChem bioassay activity

Targets (5):
- CYP2C19 (cytochrome P450 family 2 subfamily C member 19): Potency 7.9433 uM
- CYP2C9 (cytochrome P450 family 2 subfamily C member 9): Potency 15.8489 uM
- CYP3A4 (cytochrome P450 family 3 subfamily A member 4): Potency 15.8489 uM
- MAPT (microtubule associated protein tau)
- RGS4 (regulator of G protein signaling 4): Potency 26.6795 uM
